# CD8+ Regulatory T cell:Undefined

Organism: Homo sapiens
Source: Enrichr library CellMarker Augmented 2021
Set type: marker genes of a cell type
Resource: http://biocc.hrbmu.edu.cn/CellMarker/

Genes (102):
- BIN2 (bridging integrator 2)
- PRF1 (perforin 1)
- LAX1 (lymphocyte transmembrane adaptor 1)
- ITK (IL2 inducible T cell kinase)
- SLA (Src like adaptor)
- RHOH (ras homolog family member H)
- GZMA (granzyme A)
- TRBV7-2 (T cell receptor beta variable 7-2)
- IKZF3 (IKAROS family zinc finger 3)
- GZMH (granzyme H)
- GPR174 (G protein-coupled receptor 174)
- CCR4 (C-C motif chemokine receptor 4)
- SLAMF1 (signaling lymphocytic activation molecule family member 1)
- IL12RB1 (interleukin 12 receptor subunit beta 1)
- CCL5 (C-C motif chemokine ligand 5)
- SH2D1A (SH2 domain containing 1A)
- IL10 (interleukin 10)
- ZAP70 (zeta chain of T cell receptor associated protein kinase 70)
- CD247 (CD247 molecule)
- CD8B (CD8 subunit beta)
- TIGIT (T cell immunoreceptor with Ig and ITIM domains)
- SLA2 (Src like adaptor 2)
- IL2RG (interleukin 2 receptor subunit gamma)
- TRAC (T cell receptor alpha constant)
- CYTIP (cytohesin 1 interacting protein)
- GPR183 (G protein-coupled receptor 183)
- GIMAP5 (GTPase, IMAP family member 5)
- GNLY (granulysin)
- TRBV5-1 (T cell receptor beta variable 5-1)
- CYTH4 (cytohesin 4)
- IL10RA (interleukin 10 receptor subunit alpha)
- IFNG (interferon gamma)
- CD40LG (CD40 ligand)
- GPR65 (G protein-coupled receptor 65)
- ARHGAP9 (Rho GTPase activating protein 9)
- TAGAP (T cell activation RhoGTPase activating protein)
- CD5 (CD5 molecule)
- GZMK (granzyme K)
- MYO1G (myosin IG)
- SCML4 (Scm polycomb group protein like 4)
- ICOS (inducible T cell costimulator)
- JAML (junction adhesion molecule like)
- CD6 (CD6 molecule)
- SELL (selectin L)
- P2RY10 (P2Y receptor family member 10)
- CD226 (CD226 molecule)
- CD96 (CD96 molecule)
- CD84 (CD84 molecule)
- ARHGAP30 (Rho GTPase activating protein 30)
- PIK3R5 (phosphoinositide-3-kinase regulatory subunit 5)
- PYHIN1 (pyrin and HIN domain family member 1)
- SNX20 (sorting nexin 20)
- CTSW (cathepsin W)
- CTLA4 (cytotoxic T-lymphocyte associated protein 4)
- GPR171 (G protein-coupled receptor 171)
- UBASH3A (ubiquitin associated and SH3 domain containing A)
- HCST (hematopoietic cell signal transducer)
- GIMAP4 (GTPase, IMAP family member 4)
- ITGAL (integrin subunit alpha L)
- LCP2 (lymphocyte cytosolic protein 2)
- CCL4 (C-C motif chemokine ligand 4)
- CD3E (CD3 epsilon subunit of T-cell receptor complex)
- GIMAP7 (GTPase, IMAP family member 7)
- SIRPG (signal regulatory protein gamma)
- GZMB (granzyme B)
- KLRB1 (killer cell lectin like receptor B1)
- DOK2 (docking protein 2)
- LY9 (lymphocyte antigen 9)
- CST7 (cystatin F)
- PSTPIP1 (proline-serine-threonine phosphatase interacting protein 1)
- SLAMF6 (SLAM family member 6)
- GVINP1 (GTPase, very large interferon inducible pseudogene 1)
- THEMIS (thymocyte selection associated)
- SASH3 (SAM and SH3 domain containing 3)
- AOAH (acyloxyacyl hydrolase)
- TRAF3IP3 (TRAF3 interacting protein 3)
- CXCR3 (C-X-C motif chemokine receptor 3)
- CD3G (CD3 gamma subunit of T-cell receptor complex)
- TNFSF8 (TNF superfamily member 8)
- TBX21 (T-box transcription factor 21)
- NKG7 (natural killer cell granule protein 7)
- CD2 (CD2 molecule)
- CD8A (CD8 subunit alpha)
- GIMAP1 (GTPase, IMAP family member 1)
- CCR5 (C-C motif chemokine receptor 5)
- CD48 (CD48 molecule)
- GMFG (glia maturation factor gamma)
- PTPRC (protein tyrosine phosphatase receptor type C)
- HAVCR2 (hepatitis A virus cellular receptor 2)
- TRBV19 (T cell receptor beta variable 19)
- FASLG (Fas ligand)
- CD52 (CD52 molecule)
- CD28 (CD28 molecule)
- GBP5 (guanylate binding protein 5)
- TRAT1 (T cell receptor associated transmembrane adaptor 1)
- TRBC1 (T cell receptor beta constant 1)
- LTB (lymphotoxin beta)
- CD53 (CD53 molecule)
- IL2RA (interleukin 2 receptor subunit alpha)
- CD3D (CD3 delta subunit of T-cell receptor complex)
- TRAV13-1 (T cell receptor alpha variable 13-1)
- CRTAM (cytotoxic and regulatory T cell molecule)
